PAL-227
Homo sapiens, Probes & Drugs

Targets (4):
- SLC6A2 (solute carrier family 6 member 2): biochemical pActivity 5.8
- SLC6A3 (solute carrier family 6 member 3): biochemical pActivity 6.97
- HTR2A (5-hydroxytryptamine receptor 2A): cellular pActivity 8.34
- SLC6A4 (solute carrier family 6 member 4): biochemical pActivity 8.36
